Organism: Mus musculus
Source: MSigDB 2026.2.Mm, BioCarta pathways

Members (12):
- Sumo1 (small ubiquitin-like modifier 1)
- Hdac5 (histone deacetylase 5)
- Sae1 (SUMO1 activating enzyme subunit 1)
- Pias1 (protein inhibitor of activated STAT 1)
- Ran (RAN, member RAS oncogene family)
- Mdm2 (MDM2 proto-oncogene)
- Hdac6 (histone deacetylase 6)
- Ranbp2 (RAN binding protein 2)
- Rangap1 (RAN GTPase activating protein 1)
- Uba2 (ubiquitin-like modifier activating enzyme 2)
- Pias2 (protein inhibitor of activated STAT 2)
- Hdac9 (histone deacetylase 9)

Gene list: BIOCARTA_RANBP2_PATHWAY
Sumoylation by RanBP2 Regulates Transcriptional Repression
